# Jervell-Lange Nielsen syndrome

Organism: Xenopus tropicalis
Source: Alliance of Genome Resources disease annotations
Evidence codes: IEA electronic annotation

A form of long QT syndrome that is associated with congenital deafness. It is characterized by abnormal cardioelectrophysiology involving the VOLTAGE-GATED POTASSIUM CHANNEL. It results from mutation of KCNQ1 gene (Subtype 1 or JLN1) or the KCNE1 gene (Subtype 2 or JLN2).

Associated genes (3):
- LOC100492908 (potassium voltage-gated channel subfamily KQT member 1): implicated via orthology, IEA based on kqt-3 (Cel)
- kcne1 (potassium channel, voltage gated subfamily E regulatory beta subunit 1): implicated via orthology, IEA based on KCNE1 (Hsa), Kcne1 (Mmu)
- kcnq1 (potassium channel, voltage gated KQT-like subfamily Q, member 1): implicated via orthology, IEA based on KCNQ1 (Hsa), Kcnq1 (Mmu), kqt-3 (Cel)

Identifier: DOID:2842
Synonyms: cardio-auditory-syncope syndrome; Cardioauditory Syndrome of Jervell and Lange Nielsen; Deafness, Congenital, and Functional Heart Disease; Jervell and Lange Nielsen Syndrome; Jervell and Lange-Nielson syndrome; Prolonged QT Interval in EKG and Sudden Death
Parent terms: is a long QT syndrome
